avoids bacterial lawn
Caenorhabditis elegans, WormBase phenotype annotations

Lawn avoidance refers to behavior in which animals initially enter the bacterial lawn but later exit and remain near the edge of the bacteria. Lawn avoidance is often a response to bacterial food, that is pathogenic or low quality to the animal.

Identifier: WBPhenotype:0000402
Parent terms: is a feeding behavior variant; is a response to bacteria variant

Genes whose perturbation gives this phenotype (465):
- his-55: (RNAi) WBPaper00040984
- timm-17B.1: (RNAi) WBPaper00040984
- W03G11.3: (RNAi) WBPaper00040984
- Y71H2AL.2: (RNAi) WBPaper00040984; (RNAi) WBPaper00056338
- F49D11.2: (RNAi) WBPaper00040984
- vha-2: (RNAi) WBPaper00040984
- F23H11.5: (RNAi) WBPaper00040984
- B0496.1: (RNAi) WBPaper00040984
- ogdh-1: (RNAi) WBPaper00040984
- phb-2: (RNAi) WBPaper00040984
- dhc-1: (RNAi) WBPaper00040984
- tomm-40: (RNAi) WBPaper00040984
- C53H9.2: (RNAi) WBPaper00040984
- pbs-7: (RNAi) WBPaper00040984
- ndua-13: (RNAi) WBPaper00040984
- vha-9: (RNAi) WBPaper00040984
- nduc-2: (RNAi) WBPaper00040984
- gld-1: (RNAi) WBPaper00040984
- cox-7C: (RNAi) WBPaper00040984
- asg-1: (RNAi) WBPaper00040984
- his-7: (RNAi) WBPaper00040984
- rpl-8: (RNAi) WBPaper00040984
- elt-2: (RNAi) WBPaper00040984; (RNAi) WBPaper00043917
- rpl-27: (RNAi) WBPaper00040984
- rpn-6.1: (RNAi) WBPaper00040984
- rpb-2: (RNAi) WBPaper00040984
- his-48: (RNAi) WBPaper00040984
- rpn-2: (RNAi) WBPaper00040984
- F53E2.2: (RNAi) WBPaper00040984
- cct-7: (RNAi) WBPaper00040984
- lias-1: (RNAi) WBPaper00040984
- act-2: (RNAi) WBPaper00040984
- nduf-7: (RNAi) WBPaper00040984
- rplp-0: (RNAi) WBPaper00040984
- F53G12.12: (RNAi) WBPaper00040984
- rpl-10L: (RNAi) WBPaper00040984
- rpn-3: (RNAi) WBPaper00040984
- vit-3: (RNAi) WBPaper00040984
- Y71H2AM.20 (Serine/threonine-protein phosphatase 2A activator): (RNAi) WBPaper00040984
- rps-13: (RNAi) WBPaper00040984
- F26A3.5: (RNAi) WBPaper00040984
- R151.13: (RNAi) WBPaper00040984
- rpt-4 (putative 26S proteasome regulatory subunit 10B): (RNAi) WBPaper00040984
- F57B9.3: (RNAi) WBPaper00040984
- B0412.6: (RNAi) WBPaper00040984
- nduf-6: (RNAi) WBPaper00040984
- F26D10.24: (RNAi) WBPaper00040984
- vha-12: (RNAi) WBPaper00040984
- cox-5A: (RNAi) WBPaper00040984
- nhr-67: (RNAi) WBPaper00040984
- rpl-7: (RNAi) WBPaper00040984
- hsp-1: (RNAi) WBPaper00040984
- his-2: (RNAi) WBPaper00040984
- snt-5: (RNAi) WBPaper00040984
- prp-21: (RNAi) WBPaper00040984
- pmt-1: (RNAi) WBPaper00040984
- hach-1: (RNAi) WBPaper00040984
- mrpl-10 (Large ribosomal subunit protein uL10m): (RNAi) WBPaper00040984
- vha-19: (RNAi) WBPaper00040984
- adt-2: (RNAi) WBPaper00040984
- Y71F9AL.12 (DUF3306 domain-containing protein;Increased recombination centers protein 6;Pre-rRNA-processing protein TSR2 homolog;UAE_UbL domain-containing protein): (RNAi) WBPaper00040984
- tba-2: (RNAi) WBPaper00040984
- cdc-48.1: (RNAi) WBPaper00040984
- pbs-4: (RNAi) WBPaper00040984
- rps-3A (Small ribosomal subunit protein eS1): (RNAi) WBPaper00040984
- iff-2: (RNAi) WBPaper00040984
- cct-8 (CCT-theta;T-complex protein 1 subunit theta): (RNAi) WBPaper00040984
- atp-2: (RNAi) WBPaper00040984
- F58F12.1: (RNAi) WBPaper00040984
- tkt-1: (RNAi) WBPaper00040984
- ccdc-47: (RNAi) WBPaper00040984
- nhr-25: (RNAi) WBPaper00040984
- rpt-2: (RNAi) WBPaper00040984
- gsp-2: (RNAi) WBPaper00040984
- cars-1: (RNAi) WBPaper00040984
- F54E7.10: (RNAi) WBPaper00040984
- R53.4: (RNAi) WBPaper00040984
- atp-3: (RNAi) WBPaper00040984
- pole-1 (DNA polymerase epsilon catalytic subunit): (RNAi) WBPaper00040984
- hsp-4: (RNAi) WBPaper00040984
- let-754: (RNAi) WBPaper00040984
- hxk-1: (RNAi) WBPaper00040984
- spg-7: (RNAi) WBPaper00040984
- K08D12.3: (RNAi) WBPaper00040984
- col-101: (RNAi) WBPaper00040984
- hrpu-1: (RNAi) WBPaper00040984
- rpl-13A: (RNAi) WBPaper00040984
- W09H1.4: (RNAi) WBPaper00040984
- vha-11: (RNAi) WBPaper00040984
- ears-1: (RNAi) WBPaper00040984
- pfs-2 (pre-mRNA 3' end processing protein pfs-2): (RNAi) WBPaper00040984
- eif-1.A: (RNAi) WBPaper00040984
- rnp-7: (RNAi) WBPaper00040984
- tba-1: (RNAi) WBPaper00040984
- dre-1: (RNAi) WBPaper00040984
- sup-17: (RNAi) WBPaper00040984
- rps-15A: (RNAi) WBPaper00040984
- his-49: (RNAi) WBPaper00040984
- nuo-1: (RNAi) WBPaper00040984
- rpl-35: (RNAi) WBPaper00040984
- Y24D9A.10: (RNAi) WBPaper00040984
- chil-11: (RNAi) WBPaper00040984
- C31H5.6: (RNAi) WBPaper00040984
- fbn-1: (RNAi) WBPaper00040984
- rpl-11.2: (RNAi) WBPaper00040984
- tars-1: (RNAi) WBPaper00040984
- his-8: (RNAi) WBPaper00040984
- sel-8: (RNAi) WBPaper00040984
- uaf-2 (RNA-binding protein;Splicing factor U2AF 35 kDa subunit): (RNAi) WBPaper00040984
- rpl-36A: (RNAi) WBPaper00040984
- rps-20: (RNAi) WBPaper00040984
- tag-297: (RNAi) WBPaper00040984
- T08B1.1: (RNAi) WBPaper00040984
- uaf-1: (RNAi) WBPaper00040984
- rps-21: (RNAi) WBPaper00040984
- sec-24.1: (RNAi) WBPaper00040984
- apm-1: (RNAi) WBPaper00040984
- Y65B4A.2: (RNAi) WBPaper00040984
- ima-3: (RNAi) WBPaper00040984
- cmd-1: (RNAi) WBPaper00040984
- xpo-2: (RNAi) WBPaper00040984
- ndub-2: (RNAi) WBPaper00040984
- eat-18: (allele) WBPaper00056338
- rpl-24 (Large ribosomal subunit protein eL24): (RNAi) WBPaper00040984
- mrps-22: (RNAi) WBPaper00040984
- R151.12: (RNAi) WBPaper00040984
- his-39: (RNAi) WBPaper00040984
- rpl-36: (RNAi) WBPaper00040984
- tbb-1: (RNAi) WBPaper00040984
- timm-23: (RNAi) WBPaper00040984
- pbo-1: (RNAi) WBPaper00040984; (RNAi) WBPaper00056338
- rpn-7: (RNAi) WBPaper00040984
- cyc-1: (RNAi) WBPaper00040984
- rpl-23: (RNAi) WBPaper00040984
- rpl-18A: (RNAi) WBPaper00040984
- rpl-7A: (RNAi) WBPaper00040984
- kle-2: (RNAi) WBPaper00040984
- mrps-27: (RNAi) WBPaper00040984
- iars-1: (RNAi) WBPaper00040984
- rpl-5: (RNAi) WBPaper00040984
- ptc-3 (Protein patched homolog 3): (RNAi) WBPaper00040984
- F54E7.11: (RNAi) WBPaper00040984
- vha-6: (RNAi) WBPaper00040984
- pyp-1: (RNAi) WBPaper00040984
- anr-53: (RNAi) WBPaper00040984
- T25B9.9: (RNAi) WBPaper00040984
- uba-1: (RNAi) WBPaper00040984
- asb-1: (RNAi) WBPaper00040984
- C47E8.11: (RNAi) WBPaper00040984
- rpl-21: (RNAi) WBPaper00040984
- Y54H5A.2: (RNAi) WBPaper00040984
- pab-1: (RNAi) WBPaper00040984
- rps-12: (RNAi) WBPaper00040984
- car-1 (Protein LSM14 homolog car-1): (RNAi) WBPaper00040984
- pbs-2: (RNAi) WBPaper00040984
- rps-5: (RNAi) WBPaper00040984
- act-1: (RNAi) WBPaper00040984
- his-52: (RNAi) WBPaper00040984
- pan-1: (RNAi) WBPaper00040984
- nuo-4: (RNAi) WBPaper00040984
- ppw-1 (Piwi domain-containing protein): (RNAi) WBPaper00040984
- his-72: (RNAi) WBPaper00040984
- sftb-2 (PSP proline-rich domain-containing protein): (RNAi) WBPaper00040984
- pas-6: (RNAi) WBPaper00040984
- tads-1: (RNAi) WBPaper00040984
- nhr-23: (RNAi) WBPaper00040984
- rpl-10a: (RNAi) WBPaper00040984
- sptl-1 (Serine palmitoyltransferase 1): (RNAi) WBPaper00040984
- Y39B6A.42: (RNAi) WBPaper00040984
- nog-1: (RNAi) WBPaper00040984
- let-630: (RNAi) WBPaper00040984
- Y23H5A.8: (RNAi) WBPaper00040984
- gro-3: (allele) WB:WBVar00144874
- vha-8: (RNAi) WBPaper00040984
- rps-28 (Small ribosomal subunit protein eS28): (RNAi) WBPaper00040984
- his-6: (RNAi) WBPaper00040984
- H06I04.8: (RNAi) WBPaper00040984
- nuo-3: (RNAi) WBPaper00040984
- syx-5: (RNAi) WBPaper00040984
- his-54: (RNAi) WBPaper00040984
- gfm-1: (RNAi) WBPaper00040984
- act-5: (RNAi) WBPaper00040984
- maph-1.1: (RNAi) WBPaper00040984; (RNAi) WBPaper00056338
- Y57G11C.1147: (RNAi) WBPaper00040984
- nfs-1 (cysteine desulfurase): (RNAi) WBPaper00040984
- rab-6.2: (allele) WBPaper00056338
- qars-1: (RNAi) WBPaper00040984
- ZK546.2: (RNAi) WBPaper00040984
- T02H6.11: (RNAi) WBPaper00040984
- eif-3.B: (RNAi) WBPaper00040984
- eef-2: (RNAi) WBPaper00040984
- sftd-3: (RNAi) WBPaper00040984
- dars-1: (RNAi) WBPaper00040984
- cox-6B: (RNAi) WBPaper00040984
- unc-32: (RNAi) WBPaper00040984
- C30F12.2: (RNAi) WBPaper00040984
- unc-47: (allele) WBPaper00056338
- let-70 (Ubiquitin-conjugating enzyme E2 2): (RNAi) WBPaper00040984
- F32D8.13: (RNAi) WBPaper00040984
- sec-11: (RNAi) WBPaper00040984
- tra-1: (RNAi) WBPaper00040984
- rps-8 (Small ribosomal subunit protein eS8): (RNAi) WBPaper00040984
- mcm-2: (RNAi) WBPaper00040984
- kars-1: (RNAi) WBPaper00040984
- pbs-3: (RNAi) WBPaper00040984
- pas-1: (RNAi) WBPaper00040984
- cct-2: (RNAi) WBPaper00040984
- rpl-3: (RNAi) WBPaper00040984
- his-63 (Histone H3): (RNAi) WBPaper00040984
- imb-3: (RNAi) WBPaper00040984
- syf-1: (RNAi) WBPaper00040984
- his-59: (RNAi) WBPaper00040984
- fars-1: (RNAi) WBPaper00040984
- ifo-1: (RNAi) WBPaper00040984
- C02B4.3: (RNAi) WBPaper00040984
- his-40: (RNAi) WBPaper00040984
- his-66: (RNAi) WBPaper00040984
- inf-1: (RNAi) WBPaper00040984
- cct-1: (RNAi) WBPaper00040984
- dhcr-7: (RNAi) WBPaper00040984
- scpl-4: (RNAi) WBPaper00040984
- pas-7: (RNAi) WBPaper00040984
- rps-29: (RNAi) WBPaper00040984
- rpn-1: (RNAi) WBPaper00040984
- eif-3.F: (RNAi) WBPaper00040984
- pal-1: (RNAi) WBPaper00040984
- egg-3: (RNAi) WBPaper00040984
- crh-1: (RNAi) WBPaper00040984
- dnc-1 (Dynactin subunit 1;Dynein associated protein domain-containing protein): (RNAi) WBPaper00040984
- snr-3: (RNAi) WBPaper00040984
- snrp-200: (RNAi) WBPaper00040984
- his-45: (RNAi) WBPaper00040984
- his-44 (Histone H2B 1): (RNAi) WBPaper00040984
- B0250.19: (RNAi) WBPaper00040984
- his-15: (RNAi) WBPaper00040984
- ints-2: (RNAi) WBPaper00040984
- phkg-1: (RNAi) WBPaper00040984
- pod-2 (acetyl-CoA carboxylase;biotin carboxylase): (RNAi) WBPaper00040984
- cab-1: (RNAi) WBPaper00040984
- pas-4 (Proteasome subunit alpha type-7): (RNAi) WBPaper00040984
- rpl-14: (RNAi) WBPaper00040984
- rpc-2 (DNA-directed RNA polymerase subunit beta): (RNAi) WBPaper00040984
- pho-1: (RNAi) WBPaper00040984
- rpl-9: (RNAi) WBPaper00040984
- nbs-1: (RNAi) WBPaper00040984
- rps-27: (RNAi) WBPaper00040984
- smgl-1: (RNAi) WBPaper00040984
- let-607: (RNAi) WBPaper00040984
- C06A1.9: (RNAi) WBPaper00040984
- let-767: (RNAi) WBPaper00040984
- cox-6C (Mitochondrial cytochrome c oxidase subunit VIc/VIIs domain-containing protein): (RNAi) WBPaper00040984
- rpl-31: (RNAi) WBPaper00040984
- vhp-1: (RNAi) WBPaper00040984
- mir-353 (pre-microRNA mir-353): (RNAi) WBPaper00040984
- rpl-22: (RNAi) WBPaper00040984
- hsp-90 (Heat shock protein 90): (RNAi) WBPaper00040984
- alh-4: (RNAi) WBPaper00040984
- cox-4 (Cytochrome c oxidase subunit 4): (RNAi) WBPaper00040984
- C16A3.11: (RNAi) WBPaper00040984
- taf-5 (Transcription initiation factor TFIID subunit 5): (RNAi) WBPaper00040984
- T10B5.4: (RNAi) WBPaper00040984
- rps-14: (RNAi) WBPaper00040984
- osm-11: (RNAi) WBPaper00040984
- his-3 (Histone H2A): (RNAi) WBPaper00040984
- hmgs-1: (RNAi) WBPaper00040984
- gld-2: (RNAi) WBPaper00040984
- bah-2: (RNAi) WBPaper00040984
- ril-1: (RNAi) WBPaper00040984
- F54C9.12: (RNAi) WBPaper00040984
- C42C1.3: (RNAi) WBPaper00040984
- aex-5: (RNAi) WBPaper00040984; (RNAi) WBPaper00056338
- sdhb-1: (RNAi) WBPaper00040984
- tin-44 (putative mitochondrial import inner membrane translocase subunit tin-44): (RNAi) WBPaper00040984
- pars-1: (RNAi) WBPaper00040984
- sbp-1: (RNAi) WBPaper00040984
- ndub-10: (RNAi) WBPaper00040984
- sec-24.2: (RNAi) WBPaper00040984
- rps-3: (RNAi) WBPaper00040984
- H41C03.1: (RNAi) WBPaper00040984
- K07A12.5: (RNAi) WBPaper00040984
- idha-1: (RNAi) WBPaper00040984
- ran-4: (RNAi) WBPaper00040984
- rps-6: (RNAi) WBPaper00040984
- lsm-7: (RNAi) WBPaper00040984
- phm-2: (allele) WBPaper00056338
- his-4: (RNAi) WBPaper00040984
- mrps-30: (RNAi) WBPaper00040984
- his-11: (RNAi) WBPaper00040984
- vit-4: (RNAi) WBPaper00040984
- Y73B3A.20: (RNAi) WBPaper00040984
- drl-1: (RNAi) WBPaper00040984
- ndub-6: (RNAi) WBPaper00040984
- rpl-6: (RNAi) WBPaper00040984
- rpn-8: (RNAi) WBPaper00040984
- vit-5: (RNAi) WBPaper00040984
- F32H2.6: (RNAi) WBPaper00040984
- rpt-5: (RNAi) WBPaper00040984
- mdt-6: (RNAi) WBPaper00040984
- gro-1: (allele) WB:WBVar00144808
- Y24D9A.9 (ncRNA): (RNAi) WBPaper00040984
- let-858: (RNAi) WBPaper00040984
- vps-20: (RNAi) WBPaper00040984
- lurp-1: (RNAi) WBPaper00040984
- snr-1: (RNAi) WBPaper00040984
- wars-1: (RNAi) WBPaper00040984
- eme-1: (RNAi) WBPaper00040984
- F54B11.8: (RNAi) WBPaper00040984
- ndub-8: (RNAi) WBPaper00040984
- T07A9.14 (Small ribosomal subunit protein eS24): (RNAi) WBPaper00040984
- flr-1: (RNAi) WBPaper00040984; (RNAi) WBPaper00056338
- eat-4: (allele) WBPaper00056338
- Y92C3B.4: (RNAi) WBPaper00040984
- H06I04.9: (RNAi) WBPaper00040984
- pcyt-1: (RNAi) WBPaper00040984
- lin-41: (RNAi) WBPaper00040984
- his-22: (RNAi) WBPaper00040984
- Y65B4A.7: (RNAi) WBPaper00040984
- npp-8: (RNAi) WBPaper00040984
- egl-45: (RNAi) WBPaper00040984
- ndua-5: (RNAi) WBPaper00040984
- atp-4: (RNAi) WBPaper00040984
- adk-1: (RNAi) WBPaper00040984
- his-20: (RNAi) WBPaper00040984
- rpl-18: (RNAi) WBPaper00040984
- gas-1 (putative NADH dehydrogenase): (RNAi) WBPaper00040984
- gspd-1: (RNAi) WBPaper00040984
- rpl-17: (RNAi) WBPaper00040984
- rpl-11.1: (RNAi) WBPaper00040984
- zmp-2: (RNAi) WBPaper00040984
- ept-1: (RNAi) WBPaper00040984
- vha-15: (RNAi) WBPaper00040984
- R12E2.17 (ncRNA): (RNAi) WBPaper00040984
- nhx-2: (RNAi) WBPaper00040984; (RNAi) WBPaper00056338
- eps-8: (RNAi) WBPaper00040984
- K12H4.5: (RNAi) WBPaper00040984
- rab-10: (RNAi) WBPaper00040984
- itr-1 (Inositol 1,4,5-trisphosphate receptor itr-1): (RNAi) WBPaper00040984
- rpt-3: (RNAi) WBPaper00040984
- gro-2: (allele) WB:WBVar00144838
- Y65B4A.11: (RNAi) WBPaper00040984
- nsf-1: (RNAi) WBPaper00040984
- C01B10.11: (RNAi) WBPaper00040984
- act-3: (RNAi) WBPaper00040984
- cox-5B: (RNAi) WBPaper00040984
- pyk-1: (RNAi) WBPaper00040984
- alg-1: (RNAi) WBPaper00040984
- vps-32.1: (RNAi) WBPaper00040984
- slc-25A37: (RNAi) WBPaper00040984
- hars-1: (RNAi) WBPaper00040984
- eif-4A3: (RNAi) WBPaper00040984
- Y65B4A.4: (RNAi) WBPaper00040984
- rpl-32: (RNAi) WBPaper00040984
- D1007.20: (RNAi) WBPaper00040984
- C46G7.1: (RNAi) WBPaper00040984
- K11D9.5: (RNAi) WBPaper00040984
- mir-1833: (RNAi) WBPaper00040984
- sago-2: (RNAi) WBPaper00040984
- rfgp-1: (RNAi) WBPaper00040984
- sams-1: (RNAi) WBPaper00040984
- prp-8: (RNAi) WBPaper00040984
- cas-2: (RNAi) WBPaper00040984
- atad-3: (RNAi) WBPaper00040984
- ucr-1: (RNAi) WBPaper00040984
- tba-4: (RNAi) WBPaper00040984
- B0250.7: (RNAi) WBPaper00040984
- pas-5: (RNAi) WBPaper00040984
- lev-10: (allele) WBPaper00056338
- pign-1: (RNAi) WBPaper00040984
- ins-17: (RNAi) WBPaper00040984
- gpb-1: (RNAi) WBPaper00040984
- Y116A8C.50: (RNAi) WBPaper00040984
- mlt-8: (RNAi) WBPaper00040984
- ant-1.1: (RNAi) WBPaper00040984
- B0412.7: (RNAi) WBPaper00040984
- yars-2: (RNAi) WBPaper00040984
- sec-12 (WD_REPEATS_REGION domain-containing protein): (RNAi) WBPaper00040984
- snr-4: (RNAi) WBPaper00040984
- mfsd-6: (RNAi) WBPaper00040984
- eif-2gamma: (RNAi) WBPaper00040984
- hpo-18: (RNAi) WBPaper00040984
- C03H5.10: (RNAi) WBPaper00040984
- pie-1: (RNAi) WBPaper00040984
- F26E4.14: (RNAi) WBPaper00040984
- F36A2.7: (RNAi) WBPaper00040984
- ptc-1: (RNAi) WBPaper00040984
- dlst-1: (RNAi) WBPaper00040984
- qua-1: (RNAi) WBPaper00040984
- atgl-1: (RNAi) WBPaper00040984
- mlt-11 (Papilin): (RNAi) WBPaper00040984
- vha-3: (RNAi) WBPaper00040984
- gdh-1: (RNAi) WBPaper00040984
- his-58: (RNAi) WBPaper00040984
- lips-11: (RNAi) WBPaper00040984
- vha-1: (RNAi) WBPaper00040984
- ulp-2: (RNAi) WBPaper00040984
- rpl-37.1: (RNAi) WBPaper00040984
- snr-2: (RNAi) WBPaper00040984
- spk-1: (RNAi) WBPaper00040984
- atp-1 (ATP synthase subunit alpha, mitochondrial): (RNAi) WBPaper00040984
- egl-8: (allele) WBPaper00056338; (RNAi) WBPaper00040984
- ndus-8: (RNAi) WBPaper00040984
- unc-25: (allele) WBPaper00056338
- elo-3: (RNAi) WBPaper00040984
- snr-7 (putative small nuclear ribonucleoprotein G): (RNAi) WBPaper00040984
- cts-1: (RNAi) WBPaper00040984
- pbs-1: (RNAi) WBPaper00040984
- Y65B4A.10: (RNAi) WBPaper00040984
- pdha-1: (RNAi) WBPaper00040984
- fah-1 (Fumarylacetoacetase): (RNAi) WBPaper00040984
- glp-4: (RNAi) WBPaper00040984
- bed-3: (RNAi) WBPaper00040984
- rpt-1 (26S proteasome regulatory subunit 7): (RNAi) WBPaper00040984
- spt-5: (RNAi) WBPaper00040984
- sftb-1: (RNAi) WBPaper00040984
- rnp-4: (RNAi) WBPaper00040984
- fat-6: (RNAi) WBPaper00040984
- rps-26 (Small ribosomal subunit protein eS26): (RNAi) WBPaper00040984
- dld-1: (RNAi) WBPaper00040984
- eat-6: (RNAi) WBPaper00040984
- pept-1: (RNAi) WBPaper00040984
- ceh-27: (RNAi) WBPaper00040984
- fars-3: (RNAi) WBPaper00040984
- rpsa-1: (RNAi) WBPaper00040984
- rps-24: (RNAi) WBPaper00040984
- cbp-3: (RNAi) WBPaper00040984
- acs-1 (Medium-chain acyl-CoA ligase ACSF2, mitochondrial): (RNAi) WBPaper00040984
- dyci-1: (RNAi) WBPaper00040984
- vha-17: (RNAi) WBPaper00040984
- dve-1 (Homeobox protein dve-1): (RNAi) WBPaper00040984
- F56C9.12: (RNAi) WBPaper00040984
- pbs-6: (RNAi) WBPaper00040984
- his-73: (RNAi) WBPaper00040984
- Y57E12AL.6: (RNAi) WBPaper00040984
- rpn-11: (RNAi) WBPaper00040984
- sca-1: (RNAi) WBPaper00040984
- lpd-5: (RNAi) WBPaper00040984
- rps-27A: (RNAi) WBPaper00040984
- rps-17: (RNAi) WBPaper00040984
- elo-5: (RNAi) WBPaper00040984
- rars-1: (RNAi) WBPaper00040984
- asg-2: (RNAi) WBPaper00040984
- R151.11: (RNAi) WBPaper00040984
- myrf-1: (RNAi) WBPaper00040984
- nduf-9: (RNAi) WBPaper00040984
- hsp-6: (allele) WBPaper00056290; (RNAi) WBPaper00040984
- his-27: (RNAi) WBPaper00040984
- ufd-1: (RNAi) WBPaper00040984
- cct-4: (RNAi) WBPaper00040984
- hsp-60 (Chaperonin homolog Hsp-60, mitochondrial;Heat shock protein 60): (RNAi) WBPaper00040984
- gars-1 (Glycine--tRNA ligase): (RNAi) WBPaper00040984
- gna-2: (RNAi) WBPaper00040984
- atp-5: (RNAi) WBPaper00040984
- spt-16 (FACT complex subunit spt-16): (RNAi) WBPaper00040984
- ftt-2: (RNAi) WBPaper00040984
- eat-17: (allele) WBPaper00056338
- icd-2: (RNAi) WBPaper00040984
- F33D11.10: (RNAi) WBPaper00040984
- nlp-40: (RNAi) WBPaper00040984
- rpl-37.2: (RNAi) WBPaper00040984
- eat-2 (Neuronal acetylcholine receptor subunit eat-2): (allele) WBPaper00056338
- sec-61.G: (RNAi) WBPaper00040984
- hrpa-1: (RNAi) WBPaper00040984
- emb-5: (RNAi) WBPaper00040984
- snr-6: (RNAi) WBPaper00040984
- rpl-30: (RNAi) WBPaper00040984
